# proliferative vasculopathy and hydranencephaly-hydrocephaly syndrome

Organism: Homo sapiens
Source: Alliance of Genome Resources disease annotations
Evidence codes: IAGP association of genotype and phenotype; IEA electronic annotation

A syndrome characterized by hydranencephaly, glomeruloid vasculopathy of the central nervous system and retinal vessels, diffuse clastic ischemic lesions of the brain stem, basal ganglia, and spinal cord with calcifications, and fetal akinesia with arthrogryposis that has material basis in homozygous or compound heterozygous mutation in the FLVCR2 gene on chromosome 14q24.3.

Associated genes (4):
- SLC7A3 (solute carrier family 7 member 3): implicated via orthology, IEA based on HNM1 (Sce)
- FLVCR2 (FLVCR choline and putative heme transporter 2): implicated via orthology, IEA based on Flvcr2 (Mmu) | implicated, IAGP
- SLC7A1 (solute carrier family 7 member 1): implicated via orthology, IEA based on HNM1 (Sce)
- SLC7A2 (solute carrier family 7 member 2): implicated via orthology, IEA based on HNM1 (Sce)

Identifier: DOID:0111666
Synonyms: cerebral proliferative glomeruloid vasculopathy; encephaloclastic proliferative vasculopathy; EPV; FLVCR2-related condition; Fowler syndrome; Fowler vasculopathy
Parent terms: is a autosomal recessive disease; is a syndrome; is a hydranencephaly
